Organism: Caenorhabditis elegans
Source: WormEnrichr library Coexpression Predicted GO Molecular Function 2018
Set type: genes predicted for the term from their co-expression with genes already linked to it

Genes (79):
camt-1, bar-1, R07E3.1, jun-1, twk-7, kin-29, fut-1, aat-5, hif-1, egl-15, tom-1, gem-1, lgc-50, fbxl-1, best-24, cest-26, cex-2, npr-28, tpa-1, trak-1, unc-14, ckr-2, ncx-4, kcc-2, slo-2,
vhp-1, C09D4.1, pde-4, unc-49, B0303.11, tps-1, swt-1, F21D12.3, dlk-1, saeg-1, ace-2, vha-5, K07E3.4, clip-1, pitp-1, gpcp-1, unc-82, sod-4, tax-6, trk-1, avr-15, pdfr-1, mca-2, cpz-2, ccch-1,
tps-2, nac-3, unc-13, pcp-1, seb-3, tat-2, unc-43, unc-36, pgp-11, C01C4.3, pept-3, abts-3, plc-1, C04E12.4, lin-18, mef-2, slc-36.5, prk-1, mgl-2, glna-2, pef-1, sma-10, klp-4, F22E12.1, mdl-1,
nkb-3, hmit-1.3, Y70G10A.3, pgp-10

Gene set: sulfate transmembrane transporter activity (GO:0015116)
